Set: Downstream signaling of activated FGFR1
Species: Homo sapiens
Database: Harmonizome dataset Reactome Pathways 2024
Link: https://reactome.org/PathwayBrowser/#/R-HSA-5654687
Set type: pathway
Association: protein-pathway associations from curated pathways
Measurement: association by literature curation

Genes (31):
- FGF9 (fibroblast growth factor 9)
- GAB1 (GRB2 associated binding protein 1)
- PIK3CA (phosphatidylinositol-4,5-bisphosphate 3-kinase catalytic subunit alpha)
- FGF4 (fibroblast growth factor 4)
- KRAS (KRas proto-oncogene, GTPase)
- KL (klotho)
- FLRT1 (fibronectin leucine rich transmembrane protein 1)
- PTPN11 (protein tyrosine phosphatase non-receptor type 11)
- FGF5 (fibroblast growth factor 5)
- FGF2 (fibroblast growth factor 2)
- FGF8 (fibroblast growth factor 8)
- PLCG1 (phospholipase C gamma 1)
- FGFR1 (fibroblast growth factor receptor 1)
- FGF22 (fibroblast growth factor 22)
- SHC1 (SHC adaptor protein 1)
- FGF23 (fibroblast growth factor 23)
- FRS3 (fibroblast growth factor receptor substrate 3)
- PIK3R1 (phosphoinositide-3-kinase regulatory subunit 1)
- NRAS (NRAS proto-oncogene, GTPase)
- HRAS (HRas proto-oncogene, GTPase)
- FGF17 (fibroblast growth factor 17)
- GRB2 (growth factor receptor bound protein 2)
- FRS2 (fibroblast growth factor receptor substrate 2)
- FGF10 (fibroblast growth factor 10)
- FGF6 (fibroblast growth factor 6)
- FLRT2 (fibronectin leucine rich transmembrane protein 2)
- FLRT3 (fibronectin leucine rich transmembrane protein 3)
- FGF1 (fibroblast growth factor 1)
- FGF3 (fibroblast growth factor 3)
- FGF20 (fibroblast growth factor 20)
- SOS1 (SOS Ras/Rac guanine nucleotide exchange factor 1)
